granulocyte differentiation (GO:0030851)
Homo sapiens, miEAA, GO Annotations indirect mature

microRNAs (154):
hsa-let-7a-5p, hsa-miR-1-3p, hsa-miR-101-5p, hsa-miR-1226-3p, hsa-miR-124-3p, hsa-miR-1253, hsa-miR-125b-5p, hsa-miR-1275, hsa-miR-1292-3p, hsa-miR-1293, hsa-miR-138-5p, hsa-miR-149-3p, hsa-miR-15a-5p, hsa-miR-15b-3p, hsa-miR-15b-5p, hsa-miR-16-5p, hsa-miR-181a-5p, hsa-miR-1827, hsa-miR-193a-3p, hsa-miR-193a-5p, hsa-miR-193b-3p, hsa-miR-195-5p, hsa-miR-1976, hsa-miR-200b-3p, hsa-miR-200c-3p,
hsa-miR-299-5p, hsa-miR-3065-3p, hsa-miR-30c-1-3p, hsa-miR-30c-2-3p, hsa-miR-3120-5p, hsa-miR-3122, hsa-miR-3124-3p, hsa-miR-3128, hsa-miR-3161, hsa-miR-3165, hsa-miR-3200-5p, hsa-miR-324-5p, hsa-miR-34b-3p, hsa-miR-3606-3p, hsa-miR-3613-3p, hsa-miR-3622a-3p, hsa-miR-3622b-3p, hsa-miR-363-5p, hsa-miR-3658, hsa-miR-3664-3p, hsa-miR-3664-5p, hsa-miR-3685, hsa-miR-371a-5p, hsa-miR-371b-5p, hsa-miR-372-5p,
hsa-miR-373-5p, hsa-miR-382-3p, hsa-miR-383-3p, hsa-miR-384, hsa-miR-3913-5p, hsa-miR-3929, hsa-miR-409-3p, hsa-miR-423-5p, hsa-miR-4267, hsa-miR-4279, hsa-miR-429, hsa-miR-4433a-3p, hsa-miR-4453, hsa-miR-4470, hsa-miR-4478, hsa-miR-4483, hsa-miR-450a-1-3p, hsa-miR-451b, hsa-miR-4522, hsa-miR-4525, hsa-miR-4538, hsa-miR-4635, hsa-miR-4649-3p, hsa-miR-4649-5p, hsa-miR-4665-5p,
hsa-miR-4695-5p, hsa-miR-4703-3p, hsa-miR-4709-3p, hsa-miR-4722-3p, hsa-miR-4722-5p, hsa-miR-4723-5p, hsa-miR-4728-5p, hsa-miR-4766-5p, hsa-miR-4767, hsa-miR-4768-3p, hsa-miR-4797-5p, hsa-miR-485-5p, hsa-miR-498-5p, hsa-miR-5009-3p, hsa-miR-5010-5p, hsa-miR-508-5p, hsa-miR-510-5p, hsa-miR-512-5p, hsa-miR-513a-3p, hsa-miR-513c-3p, hsa-miR-544b, hsa-miR-548m, hsa-miR-5586-3p, hsa-miR-5690, hsa-miR-5698,
hsa-miR-574-5p, hsa-miR-595, hsa-miR-6076, hsa-miR-6089, hsa-miR-616-5p, hsa-miR-625-5p, hsa-miR-649, hsa-miR-651-3p, hsa-miR-6510-3p, hsa-miR-6513-5p, hsa-miR-665, hsa-miR-6715a-3p, hsa-miR-6727-3p, hsa-miR-6729-5p, hsa-miR-6745, hsa-miR-6747-3p, hsa-miR-6748-5p, hsa-miR-6751-5p, hsa-miR-6755-3p, hsa-miR-6756-5p, hsa-miR-6765-3p, hsa-miR-6766-5p, hsa-miR-6769a-5p, hsa-miR-6769b-5p, hsa-miR-6778-3p,
hsa-miR-6785-5p, hsa-miR-6787-3p, hsa-miR-6788-5p, hsa-miR-6797-3p, hsa-miR-6799-5p, hsa-miR-6803-5p, hsa-miR-6808-5p, hsa-miR-6849-3p, hsa-miR-6867-5p, hsa-miR-6870-5p, hsa-miR-6883-5p, hsa-miR-6884-5p, hsa-miR-6888-3p, hsa-miR-6893-5p, hsa-miR-7106-5p, hsa-miR-7109-5p, hsa-miR-7111-5p, hsa-miR-7160-5p, hsa-miR-7162-3p, hsa-miR-744-5p, hsa-miR-759, hsa-miR-766-3p, hsa-miR-7856-5p, hsa-miR-873-3p, hsa-miR-887-5p,
hsa-miR-892b, hsa-miR-937-3p, hsa-miR-940, hsa-miR-942-3p
